microRNA set: NONMMUG043763
Species: Mus musculus
Database: miEAA, NPInter precursor

microRNAs (1):
- mmu-mir-214
